Smoldering Myeloma
Homo sapiens, Harmonizome dataset DisGeNET Gene-Disease Associations

A multiple myeloma that is a slow growing type of myeloma in which abnormal plasma cells results_in too much of a single type of monoclonal antibody. (Human Disease Ontology, DOID_9551)

Link: https://www.disgenet.org/browser/0/1/0/C1531608
Set type: disease
Association: gene-disease associations curated from genetic association studies
Measurement: genetic association by data aggregation from genome-wide association and other genetic association studies

Genes (38):
TP53 LY9 PTP4A3 CDKN2C IL21 IL6R CXCL8 ALB KIT CCND1 MYC CCND3 CD274 SMR3B VEGFA FGF2 CDKN1A CD38 B2M CASP1 IL1B LAG3 CCN1 IL6 CDKN3
SLC12A9 MGMT CARD8 CDKN2B RASSF1 MYOM2 DAPK1 SDC1 TIMP3 B3GAT1 MSC CDKN2A CX3CL1
